# Tonsil-L2-IgM+ PC Precursor

Organism: Homo sapiens
Source: Enrichr library Azimuth 2023
Set type: marker genes of a cell type
Resource: https://azimuth.hubmapconsortium.org/

Genes (9):
- CREB3L2 (cAMP responsive element binding protein 3 like 2)
- PRDM1 (PR/SET domain 1)
- LINC02362 (long independently transcribed non-coding RNA 2362)
- LINC01485 (long independently transcribed non-coding RNA 1485)
- CHDH (choline dehydrogenase)
- LINC01484 (long independently transcribed non-coding RNA 1484)
- IL17RB (interleukin 17 receptor B)
- CTHRC1 (collagen triple helix repeat containing 1)
- ADM (adrenomedullin)
